# regulation of glutamate receptor signaling pathway

Organism: Bos taurus
Source: Gene Ontology annotations
Aspect: biological process
Evidence codes: IBA biological aspect of ancestor; IEA electronic annotation

Any process that modulates the frequency, rate or extent of glutamate receptor signaling pathway.

Genes annotated directly (3):
- FRRS1L (ferric chelate reductase 1 like): involved in, IEA
- FYN (FYN proto-oncogene, Src family tyrosine kinase): involved in, IEA
- PRNP (prion protein): involved in, IBA

Further genes annotated to more specific terms (3):
ADRB2 FOLH1 EPHB2

Identifier: GO:1900449
Synonyms: regulation of glutamate signaling pathway; regulation of glutamate signalling pathway
Parent terms: is a regulation of signal transduction
Regulates: regulates glutamate receptor signaling pathway
Child terms with annotated genes: negative regulation of glutamate receptor signaling pathway (1); positive regulation of glutamate receptor signaling pathway (3)
